GO term: positive regulation of canonical Wnt signaling pathway
Species: Bos taurus
Database: Gene Ontology annotations
Description: Any process that increases the rate, frequency, or extent of the Wnt signaling pathway through beta-catenin, the series of molecular signals initiated by binding of a Wnt protein to a frizzled family receptor on the surface of the target cell, followed by propagation of the signal via beta-catenin, and ending with a change in transcription of target genes.
Identifier: GO:0090263
Synonyms: positive regulation of canonical Wnt receptor signaling pathway; positive regulation of canonical Wnt receptor signalling pathway; positive regulation of canonical Wnt-activated signaling pathway; positive regulation of Wnt receptor signaling pathway through beta-catenin
Parent terms: is a positive regulation of Wnt signaling pathway; is a regulation of canonical Wnt signaling pathway
Regulates: positively regulates canonical Wnt signaling pathway
Aspect: biological process
Evidence codes: IBA biological aspect of ancestor; IEA electronic annotation; ISS sequence or structural similarity

Genes annotated directly (10):
- RNF146A: involved in, ISS
- ATP6AP2 (ATPase H+ transporting accessory protein 2): involved in, ISS
- TNKS2 (tankyrase 2): involved in, IBA; IEA
- RNF220 (ring finger protein 220): involved in, IEA; ISS
- LGR4 (leucine rich repeat containing G protein-coupled receptor 4): involved in, ISS; IEA
- GSKIP (GSK3B interacting protein): involved in, ISS
- PLEKHA4 (pleckstrin homology domain containing A4): involved in, IBA; IEA
- LGR5 (leucine rich repeat containing G protein-coupled receptor 5): involved in, ISS; IBA
- GID8 (GID complex subunit 8 homolog): involved in, ISS; IBA; IEA
- RNF146 (ring finger protein 146): involved in, ISS; IEA

Genes annotated directly: involved in, IEA (26):
WNK1, BAMBI, TGFB1, ZEB2, EGFR, RECK, DACT1, RSPO1, FRAT1, RUVBL1, TMEM9, WDR48, A0AAF6ZDH4, USP47, LRRK1, FZD9, KANK1, AMER1, SCEL, GPC3, LRRK2, COL1A1, ILK, TRPM4, VCP,
JRK

Genes annotated directly: involved in, IBA (14):
- CSNK1D (casein kinase 1 delta)
- CSNK1G1 (casein kinase 1 gamma 1)
- CSNK1G3 (casein kinase 1 gamma 3)
- NRARP (NOTCH regulated ankyrin repeat protein)
- PPM1A (protein phosphatase, Mg2+/Mn2+ dependent 1A)
- PPM1B (protein phosphatase, Mg2+/Mn2+ dependent 1B)
- PPM1N (protein phosphatase, Mg2+/Mn2+ dependent 1N (putative))
- RSPO3 (R-spondin 3)
- RSPO4 (R-spondin 4)
- TMEM198 (transmembrane protein 198)
- TMEM198B (transmembrane protein 198B)
- TNKS (tankyrase)
- UBR5 (ubiquitin protein ligase E3 component n-recognin 5)
- ZRANB1 (zinc finger RANBP2-type containing 1)
